Gene list: BL8561 (CAMSAP1L1)
Species: Homo sapiens
Database: Harmonizome dataset NURSA Protein Complexes
Set type: protein complex
Association: protein-protein complex associations by identification of protein in complex recovered using IP-MS
Measurement: protein complex by immuno-precipitation followed by mass spectrometry

Genes (117):
ABLIM1, ACTG1, ARHGAP17, ARHGAP44, CAD, CAMSAP2, CAPZA1, CAPZB, CCAR1, CCAR2, CCDC22, CCT8, CD2AP, CDC73, CENATAC, CIT, CLTCL1, CNTROB, CPD, CPSF6, CTR9, DCD, DDX17, DGKK, DNAJC5B,
DSP, DYNC1H1, EEF1A1, EEF1G, EXOSC4, FBXO45, FLNA, GTF2I, H2BC10, HDAC1, HNRNPLL, HNRNPU, HOOK3, HSD17B4, HSP90AA1, HSP90AB1, HSPA1B, HSPA2, HSPA5, HSPA6, HSPA8, HSPB1, KIF14, LARS1, LDB1,
LYZ, MAN2A2, MAP4K4, MAP7, MIPEP, MKRN3, MON2, NDRG1, NECTIN4, NF1, NPM1, NSRP1, NUCLEOLIN, NUDT21, PAF1, PARP1, PAWR, PCBP2, PCMT1, PPP2R2A, PRDX1, PUF60, RAB11A, RAB3GAP1, RARS1,
RBBP7, ROCK2, RPL13, RPL14, RPL7, RPL7A, RPL8, RPS15A, RPS16, RPS3, RPS4X, RPS8, RUVBL1, RUVBL2, SEC16A, SMARCC2, SMARCE1, SMC2, SMG6, SNRNP200, SNRPA1, SNRPD3, SPATS2, SPTAN1, SSBP3,
SSBP4, SYNE1, TJP2, TOP2A, TPR, TRIM39, TUBA1C, TUBA3E, TUBB, TUBB2A, TUBB4B, TUBB6, UBA52, UBQLN4, VIM, WAPL, WDR47
